ZNF846 (zinc finger protein 846)
Homo sapiens, ChEA3 tissue library, ovary

Content: genes co-expressed with the factor in samples of this tissue

Co-expressed genes (300):
ZNF136 CARF ZNF99 ZNF266 ZNF254 CTD-2192J16.17 BCORP1 ZNF280D ZNF44 ZNF528 ZNF440 CYP4F24P ZNF678 ZNF682 ZNF844 MDM4 ZNF765 PIAS2 SCAI ZNF561 ZNF559 UGGT2 ZNF441 MR1 ZNF529
RP11-646I6.3 FBXL13 ZNF37A ZNF730 ZNF681 ZNF564 ZNF429 CHD9 ZNF708 ATF2 ZNF774 PCCA ADAD2 ELF2 ZNF506 CEP44 PDCD4 RO60 ZNF426 N4BP2 YAF2 MTND1P10 TRIQK PARP15 ATP10B
AP4S1 APOL4 HSP90AA4P PHC3 NPHP3 BAZ2B ZNF493 TMEM68 DENND1B ZNF562 SPICE1 FBXL5 RP11-526A4.1 SREK1 RP13-580B18.2 CTD-2192J16.20 AKAP9 FLVCR1 METTL15 ZFYVE16 ZBTB41 RHEBP1 ZNF737 CD226 UBR2
AC004019.10 SFXN2 IKZF2 CRYZL1 ZNF19 ATP6V0A2 TRIM69 IKZF3 ZNF627 ZNF471 RICTOR TMEM67 TET2 RP1-190J20.2 LAIR1 ZMYM6 KDM3A THUMPD1P1 ZNF117 ZNF700 C9orf152 SENP7 HTATSF1P1 PPIG POU5F2
CTD-3105H18.14 ZNF85 ARL15 TMEM106B ZNF732 FBXL2 FAM221A SAMTOR TTC39B ZNF98 ZNF91 PXMP4 ZNF107 CILK1 ZNF701 CLK1 RP11-64B16.2 SUCO ZNF799 ZNF442 ARHGAP28 FAM153CP CALCRL MKRN2OS FZD4
RP11-155G15.3 SESN1 RP11-749H20.3 ZNF776 ZNF154 PRMT8 BCL2L14 HBP1 KLHL28 ZNF268 INSM2 CCDC186 ODF2L RP11-295P9.13 FBXL17 PDCD6IPP1 ZNF626 IDO2 CREBRF KANSL1L RP11-673D15.8 ZNF546 RBM22P2 KRT18P60 ZNF253
SCAPER RP11-12A20.6 SOS2 CYLC2 GABPB2 CCDC66 NEXN ZDHHC17 AGO3 RP4-551E13.2 ADAM32 ZFP14 GP5 ZNF101 SNX13 RC3H1 BNIP3P39 TPTEP1 KIF5B RP11-568K15.1 SGK3 RPL23AP74 NAPEPLD SLX4IP CFLAR
ZNF461 PIBF1 ZNF525 ZNF573 ATRX TRAPPC3L RP11-815J4.6 ZBTB37 FSIP2 TMOD4 ZNF66 ZNF611 PDGFD FRMD4B AKAP3 WHAMMP2 PMS1 FYB1 LCA5L CCDC144BP INTS6 ADD3 HERC4 HNRNPA1P60 ABRAXAS1
KCND2 REPS2 ZNF782 RAD17P2 MORC3 ZNF283 SEC24B FAM241A COA1 ZNF491 SLC6A20 ZFP30 CLRN1 GIMAP6 ZNF552 STX17 MSR1 GZF1 THUMPD1 PCMTD1 RP11-1348G14.7 ZNF610 ARID4A ICE2 VPS13C
ARID4B NTPCR ZNF43 DMAC2L ZNF124 PPIP5K2 VPS26BP1 ZNF615 TDRD6 DENND4A ZNF518A YIPF4 UPF3AP2 ARL4AP2 KDM6A HYCC2 CPLANE1 TIA1 VPS50 RP1-168P16.3 ZNF616 RP11-524L6.2 UBN2 RP11-454P7.3 LRP2BP
KDM7A PPP1R12B TRIM4 AK2P2 INO80C FSD1L MKLN1 TOGARAM1 ACKR2 FRK GPR34 DNAH14 AC006195.2 SYNDIG1L BMPR1A MILR1 LIPT1P1 ATP6AP1L IFT70A CC2D2A MLH3 ZNF606 TRAF5 MSS51 WTIP
DENND4C IGIP KIAA1143 ZBTB25 FAM227A CTD-2245F17.3 PRDX2P3 MTRF1LP2 RPL7P52 MESTP3 RP11-174F8.1 SETP21 BRWD1 RP11-231P20.2 RPL31P60 CICP17 ZNF510 SETP5 PBX1 RPS6KA5 EIF4A2 STARP1 ZC3H10 CHCHD2P2 ARSLP1
